Organism: Homo sapiens
Source: Probes & Drugs

Targets (6):
- ALDH1A1 (aldehyde dehydrogenase 1 family member A1): biochemical pActivity 4.4
- LMNA (lamin A/C): biochemical pActivity 7.1
- SLC6A1 (solute carrier family 6 member 1): inhibitor; biochemical pActivity 6.9; cellular pActivity 6.89
- SLC6A11 (solute carrier family 6 member 11): biochemical pActivity 6.48
- SLC6A12 (solute carrier family 6 member 12): biochemical pActivity 6.48
- SLC6A13 (solute carrier family 6 member 13): biochemical pActivity 6.48

Compound: SKF89976A
